Relations of Homo sapiens MFSD6L in MSigDB transcription factor motif sets, through Pathway Commons

MFSD6L has its expression controlled by SP1; TCF3.